# decreased amylin secretion

Organism: Mus musculus
Source: Mouse Genome Informatics, Mammalian Phenotype annotations of single-gene genotypes

reduction in the production or release of the polypeptide hormone that is normally co-secreted with insulin by the beta cells of the pancreatic islets of Langerhans and is known to inhibit glucagon secretion, delay gastric emptying, and act as a satiety agent

Genes whose perturbation gives this phenotype (2):
- Pdx1 (pancreatic and duodenal homeobox 1): Pdx1<tm2Cvw>/Pdx1<+> PMID:11781323
- Ffar1 (free fatty acid receptor 1): Ffar1<tm1Dgen>/Ffar1<tm1Dgen> PMID:18678612

Identifier: MP:0014125
Synonyms: decreased IAPP secretion; decreased islet amyloid polypeptide secretion; reduced IAPP secretion; reduced islet amyloid polypeptide secretion
Parent terms: is a abnormal amylin secretion
